Gene set: Orbital area, medial part, layer 2
Species: Mus musculus
Database: Enrichr library Allen Brain Atlas
Set type: genes expressed above or below the brain average in a brain structure
Resource: http://www.brain-map.org/

Up-regulated or higher (301):
Six5, Nlrp9b, Nr1h4, Gata1, Fgf21, Tshr, Prpsap1, Cspp1, Ydjc, Snai3, Slc13a2, Pcdha2, Igsf1, Rbm19, Fcrl5, Sema4d, Oas2, Aipl1, Bmp2k, Liph, Nubpl, Akna, Nup210l, Traf4, Lipt1,
Nup205, Chic2, Cldn9, Mst1, Polr2k, Snapc2, Cnga1, Prom1, Prrt4, Sox17, Ap1m2, Tekt3, Wdr70, Neil2, Mmp21, Rest, Tdrd6, Gabrr1, Il20rb, Akap7, ZNF839, C17ORF89, Rpl7l1, Vgll2, Gdf5,
Tarbp2, Ppara, Il1rn, Zkscan17, KIAA1324L, Trpm1, Rapsn, Cd48, Lgals12, Gatc, Fcer1g, Guf1, Kcnmb2, Dsg1a, Cpsf4l, C9ORF116, Trem1, Nr5a1, Mov10l1, Fhod3, LTO1, Or52b2, Il36a, Rnf138, Bard1,
Frem2, Smndc1, Tas2r131, Nup155, Adam7, Marchf1, Hfm1, Usp37, Slc22a2, Ddx3y, Mtr, Pdlim1, Adamts13, C1qtnf6, LOC730159, Gstm1, Trip13, Slf1, Bpifa2, Prdm6, Gdpd3, Clec1a, Ormdl1, Serpina12, Lrp5,
Dtna, Entpd8, Pnma5, Mtx2, TAS2R10, Prdm1, Slc12a1, S100a6, OR7C1, Prps1l1, Gprc5a, Kiss1, Zfp786, Sec61b, Myo1g, Slc26a5, Gjb4, Kank1, Gpat3, Brdt, Gpr19, Upf3b, C9ORF171, Nedd1, Dpys,
Slc7a7, Nbeal2, Llph, Vac14, Pbk, Kcnh6, Paox, Mctp1, Crabp1, Rnf183, Ambp, Nr0b2, Mrm2, Tmem240, Gpr141, Ascc3, Dcst1, Tbc1d14, Serpina11, C12ORF50, Myot, Ctdp1, Akap14, Pglyrp3, Tph1,
Ccdc146, C5ORF45, Bank1, Plpp7, C14ORF180, Cep170, Zkscan14, Hoxb4, Pld4, Ptf1a, Lrrc19, Tnfaip2, Pcdhb5, Btnl2, Pemt, Cpa5, Figla, Clec4a2, Cox15, Best1, Dnmt3l, Gadd45g, Klhl32, Krt36, Cacng1,
Rab44, Adamts16, Cdkn2a, Arsi, Aldob, Sfrp4, Kank3, Atg4a, Kcng2, Ddr2, Endog, Ly9, C1d, Il1rl2, Zfp524, Cr2, Pum1, Ghrl, Tmprss15, Inhbe, Neurog2, Grk5, Myh13, Ptprh, Bpi,
OR8H1, Pot1a, Cst6, Cth, Sox6, Trim21, Golga4, C16ORF78, Cdh16, Uxt, Ankrd1, Rgs18, Efna4, Gdpd4, Tmem40, Fer1l5, Aldh3a1, Ube2e1, Chmp6, Man2b2, Or52i2, Ccnyl1, S100g, Neu4, Nudt15,
Dntt, Klhl36, Casp4, Lyzl1, Btg4, Polr1h, Utp15, Clec7a, Erich1, Osgepl1, Slco4c1, Spata22, Fzd6, Nhlrc3, Smpx, Srd5a1, C4ORF17, Atr, ZNF169, Tbk1, Npc1l1, Tmem54, Ugt2a1, Rtp2, Ccl5,
Rorc, Helt, SLCO1A2, Gdf15, Gk5, Igbp1, Lama4, Fbxl7, Gngt1, Oip5, Clnk, Lmln, Zmynd15, Fzd10, Ppp3r2, Ubd, KIAA0040, Kcnb2, Selp, Dnajc5g, Atg5, Tnf, Slc5a8, Dpp4, Zfp354b,
Ikzf4, Hnf1a, Wwox, Ceacam20, Tfr2, Fscn2, Ticam1, Snapc5, Tfpi2, Dnajb9, Ppwd1, Magohb, Ptpn1, C3ORF67, Prss45, Ube2e3, Alas2, Dedd, Agbl3, Cd300lb, Gli2, Tmem114, Slc22a14, Tlx2, Ankrd17,
Dmrta1

Down-regulated or lower (300):
Abcc10, Acrbp, Adipor2, Afp, Aga, Agmat, Agtr2, Aifm2, Als2cl, Alx1, Amdhd1, Ampd2, Angpt4, Anln, Antxr1, Anxa10, Ap4b1, Apcs, Arhgap9, Arrdc2, Arsk, Asb17, Aspa, Tat, Atg2a,
Atic, Atp2a3, B3galt5, Baz2b, Bet1l, Blmh, Bmp15, Btd, C11ORF54, C16ORF62, C1ORF189, C1ORF194, C7ORF34, C7ORF55, Cachd1, Cad, Carhsp1, Ccdc137, Ccdc70, Ccnd3, Ccr7, Cd209a, Cd40, Cdca3, Cdkn2d,
Cdx1, Cdx4, Ceacam1, Cenpn, Chrm2, Ciao1, Cidec, Ciita, Clcnka, Cldn11, Cldn14, Cldn23, Clgn, Cmtm5, Cndp2, Cog8, Col14a1, Cox16, Cox18, Crebl2, Crlf1, Csrnp1, Csrp1, Csrp3, CXORF21,
Cyp1a2, Cyp26b1, Cys1, Dcun1d1, Ddx46, Dele1, Dennd1b, Dnajc12, Dnali1, Dtx3l, Edn3, Elovl1, Eml3, Ephb4, Eps8l3, Esrp2, Etfrf1, Exosc3, Exosc4, Fam167b, Fam20a, Fbn1, Fcgbp, Fgfr2, Fhdc1,
Fkbp7, Fnta, Foxi3, Foxo4, Fsd2, Fzd9, Galm, Gamt, Gatm, Gbp7, Gca, Gcnt3, Ggh, Gltp, Gosr1, Gpam, Gpx1, Grhpr, Gsto1, Gtf2a1l, Guca1a, Hcn2, Ppox, Hes6, HIST1H2BI,
Hoga1, Htr4, Ifng, Igf2bp1, Il33, Il6st, Il7r, Inpp4b, Insl5, Iqub, Itgb4, Itprid1, Jrk, Katna1, Kcnj10, Kif13b, Kif9, Krt13, Krt27, Lamtor2, Letm2, Lias, Limk1, LOC100130301, Lrrc1,
Lrrc39, Ly75, Mad2l2, Map2k6, Map3k15, Map3k8, Gckr, Med27, Med6, Mettl6, Mex3a, Mlycd, Mme, Mog, Mrgprx2, Mtmr10, Mtmr2, Mtrr, Naaa, Nadsyn1, Nat8, Nek11, Neto2, Neu2, Nfkbib,
Nhlh2, Nhs, Nit2, Nkapl, Nox4, Nr1h3, Nr1i3, Nuak2, Nudt12, Nup37, Nxn, Nxt2, Omd, OR11A1, Orc3, Osbpl6, Otud7b, P2rx5, P2ry1, Padi6, Papln, Pard6a, Pcnp, Pcolce2, Pdcd1lg2,
Pde3a, Pdk3, Pdlim2, Pirb, Pla2g7, Plk1, Pmel, Pno1, Pomc, Pou2af1, Ppp1r14a, Prss36, Prss42, Psd4, Ptprcap, Rabl2, Rbm8a, Rbms3, Rcan3, Rcbtb1, Rchy1, Rgs10, Rhbdf2, Rhod, Rhog,
Rnf5, Rps24, Rtel1, Rtp4, Rwdd4a, Scx, Sdsl, SERPINB1, Sftpd, Sgo1, Sh3bgrl, Sirt3, Sirt6, Slc17a6, Slc23a1, Slc27a2, Slc38a4, Slc39a14, Slc3a1, Slc43a1, Slc4a2, Slc7a13, Slitrk6, Smpdl3b, Sncg,
Sowahd, Sox10, Spink5, Spz1, St6galnac1, St8sia6, Stat5a, Styk1, TAS2R4, Tbc1d16, Tgif1, Timm17b, Timp4, Tiprl, Tk1, Tktl2, Tmc5, Tmem120a, Tmem134, Tmem177, Tmem213, Tmprss4, Tmt1b, Tnni1, Topbp1,
Trim28, Trim42, Triobp, Tsfm, Ttc21a, Ttc23l, Ttyh2, Txnl4a, Uaca, Ube2d2a, Unc5cl, Ush2a, Vsig8, Washc4, Wdr62, Xpo4, Yipf2, Zc3h8, Zcwpw2, Zdhhc20, Zfp326, Zfp423, Zfp512, Zfp92, ZNF35
